# glycerone kinase activity

Organism: Homo sapiens
Source: Gene Ontology annotations
Aspect: molecular function
Evidence codes: IBA biological aspect of ancestor; IDA direct assay; IEA electronic annotation

Catalysis of the reaction: ATP + glycerone = ADP + glycerone phosphate + 2 H+.

Genes annotated directly (1):
- TKFC (triokinase and FMN cyclase): enables, IDA PMID:16289032; IDA PMID:32004446; IDA PMID:4688871; IEA; 1 more

Identifier: GO:0004371
Parent terms: is a kinase activity; is a phosphotransferase activity, alcohol group as acceptor
